NEGR1
Homo sapiens, miEAA, NPInter mature

microRNAs (39):
- hsa-miR-4262
- hsa-miR-603
- hsa-miR-181b-5p
- hsa-miR-642a-5p
- hsa-miR-429
- hsa-miR-3065-3p
- hsa-miR-101-3p
- hsa-miR-26b-3p
- hsa-miR-342-3p
- hsa-miR-3137
- hsa-miR-26a-1-3p
- hsa-miR-154-3p
- hsa-miR-181c-3p
- hsa-miR-181d-5p
- hsa-miR-30b-3p
- hsa-miR-548o-3p
- hsa-miR-3143
- hsa-miR-200c-3p
- hsa-miR-21-3p
- hsa-miR-16-2-3p
- hsa-miR-142-3p
- hsa-miR-377-3p
- hsa-miR-187-3p
- hsa-miR-708-3p
- hsa-miR-545-3p
- hsa-miR-30e-3p
- hsa-miR-513a-3p
- hsa-miR-26a-2-3p
- hsa-miR-590-3p
- hsa-miR-513b-5p
- hsa-miR-1183
- hsa-miR-137-3p
- hsa-miR-200b-3p
- hsa-miR-203a-3p
- hsa-miR-338-3p
- hsa-miR-181a-3p
- hsa-miR-450b-3p
- hsa-miR-195-3p
- hsa-miR-4261
